PMC5780855-12864 2017 4332 MOESM7 ESM.xlsx-Sheet1-PIK3CB PIK3CB
Homo sapiens, Enrichr library Rummagene kinases

Study: PMC5780855
Set type: gene sets mined from supplementary tables of open-access papers
Resource: https://rummagene.com/

Genes (711):
NPL, SEMA4D, HLA-DOA, ALS2, MAPK11, GATB, DAO, PTPRB, GRIN2B, H2AC25, ERBB2, P4HA1, GNG8, MIOX, TPM2, MPI, CTNNA1, EPHA7, CAMK2D, NARS2, UAP1, PPP1CA, UGT1A4, FXYD4, PPP3CA,
GNGT2, GPX6, NGEF, PAK3, LTC4S, HDAC1, PTPN11, ASPNAT, KIR2DL4, CASP8, CD8B, FLT3, PSEN1, MAPK14, HDAC7, TNFRSF10A, SCN4B, ROBO2, NTRK2, UGT2A1, TNFSF10, MAP2K2, H2AC8, NEFL, SEPSECS,
ATF6, KCNE1, PPP3CC, PLB1, NPY, ASPA, PPARA, F2RL1, SMOX, CSNK2A2, EPHB6, PPP2R1B, GRIN3A, TAPBP, UGT2B15, LMO7, CDK5R1, PFKFB3, CYP2J2, NFYA, SLC8A1, IRS1, UGT2B11, IQGAP1, SMAD2,
PRKAA1, PPP2R2D, EPHA2, HAT1, ATP1B2, TJP1, ARG1, ACOX1, EPHA1, DAG1, SCN1B, BIRC2, ADCY1, IRS4, CD86, GNPDA2, H2AC18, PSME1, APBB1, PIK3R3, GAD2, KIR2DS1, PGM3, CTNNB1, BIRC7,
CMAS, CTNNA2, CRH, PTGDS, CALML5, HLA-DMA, GNG2, PPP2R5E, MYL3, GNAQ, TGFBR2, PAK1, GMPPA, PCK2, LAMA2, CDK5, BRAF, NFYB, ADCY8, CACNG2, CPT1A, CREM, PTPN6, LIMK2, PIK3R2,
CREB3L1, PPP2R5A, CTSS, FES, TNNC1, PPP2R3A, BDNF, KIR3DL2, PYCR1, CACNB2, MARS2, NRAS, UGT1A3, CACNA2D3, CHIT1, CTNND1, NFKBIE, H4C3, EPHB2, MAP3K14, HLA-DQB1, PIK3R5, PARD3, OAT, H4C2,
HBD, ARAF, KLRC4, CYP2C9, ATP1B4, KLRC1, RAF1, CTSB, ITPR3, ACTN4, AZIN2, H2AJ, PRKAG1, PPAT, ADRB2, GPI, CREB1, CARNS1, PLA2G4B, PLAAT3, SOCS3, SLC9A1, ADCY3, EPHX2, ATP1B3,
IL3, PPP2R3C, EPHB3, GNG10, NEDD4L, SEMA4F, EPHA6, PLA2G4C, TLR4, IL1B, AGTR2, RAC1, H3-5, CKMT2, MYH6, H3C13, AKR1C1, ATF2, FYN, IDO1, H4C5, RAB11B, HBA1, H4C11, AOC1,
MAP3K7, HEXA, PLA2G2F, ADCY5, GPX3, RHOA, ACTC1, GNG7, IRAK2, PRKAR2A, CTSV, MAP2K1, SGK1, TSC2, APOE, GATM, GPX5, BIRC3, ALDH3A2, RAB5A, KIR3DP1, MAPK1, PPP2R5D, GALT, CSNK2B,
KLRC2, PPP2R5C, RARA, HDAC3, ITGAM, GOT1, JMJD7-PLA2G4B, H2AC19, TPM4, PFKFB4, PYCR3, IL1RAP, HK3, EFNA2, PLA2G2C, ACSL6, NECTIN2, CAMKK2, TRADD, H3C2, IL1R1, SCN5A, ACAA1, KIR2DP1, ATP1A3,
ADRB1, STRADB, PLXNA3, HDAC2, ATP1A4, MACROH2A2, IRAK1, EPHA5, GRIN1, UGT2A2, CEBPA, CSNK2A1, SERPINB10, AKT3, GRIA1, UGT1A8, CHIA, ARC, VCAM1, PPP1R1B, ADCY9, TAP2, NCK1, GNG3, UGDH,
GNG4, KIR2DS2, H4C15, STAT3, ADRA1A, KIR2DL5B, CACNG7, ADIPOR2, MAPK12, NAE1, PPP3R1, UGT1A9, CPS1, PIM2, MAPT, HLA-DRB4, H4C12, TCF7, SELE, PRODH, IL4I1, TNFRSF1B, RND1, CACNA1F, GAPDH,
DRD1, HLA-DQB2, PLA2G4A, MAP3K5, PLA2G2E, H2AZ1, ACP1, PTGES2, AKT1, ACACB, PLA2G3, FCSK, PKIA, PRKAA2, NECTIN1, TBC1D1, GMDS, ACTN2, GRB2, VCL, H2AC12, CD74, ACSBG2, CD8B2, CASP6,
RPTOR, H4C16, HKDC1, ULK1, PPP2CB, CPT1B, H3-3A, CACNB4, CD40, NARS1, QRSL1, CYP4A11, IGF1, MYL4, GPT, GNPDA1, PRKCQ, STRADA, DRD2, UGP2, ARHGEF12, CD14, GLUD2, CYP4A22, CAD,
BIRC8, CD8A, PLXNB3, SCNN1B, PTGES, EFNA5, TNFRSF10C, LRP1, KIR2DL1, NECTIN3, INSR, EFNB3, TRAF2, WASF2, PPARGC1A, RIMKLB, GNA15, ITPR2, G6PC1, NR3C2, CYP2C18, CALM2, EIF2AK3, TGFBR1, MAOA,
KIR3DS1, PTPN1, LEP, CTSL, CAMK2A, ALDH9A1, KLRD1, TPM3, KIR3DL1, KIR2DL2, NLK, GYS1, PLA2G2D, ACSBG1, CIITA, HLA-DQA1, WASF1, UGT2B17, TOMM40, RIPK1, UGT2A3, CASP9, ARG2, HLA-DRB1, DSG2,
APAF1, PRKAG3, NCK2, SARS2, GYS2, CDH1, ALDH5A1, SERPINB13, UGT2B28, KIR2DS5, POMC, CKMT1B, G6PC3, ADCY7, FARP2, UGT1A1, JUN, FADS2, CAPN2, ADSS2, ATP1A1, AGXT, EPHA3, CAMK4, CD36,
H4C6, TLR9, PDPK2P, ATP2B3, LAP3, CCNA2, DERL1, HLA-DQA2, H2BC1, LIPE, H4C14, ICAM1, H2BC13, CACNA2D1, UGT1A10, RAC3, ABAT, LGMN, NOS1, PGM1, KIR3DL3, MAOB, SOS2, AGXT2, EFNA4,
GRIN2D, ADSS1, TLR2, PLCB2, SCD, RIMKLA, PDPK1, AKT2, CAMK2G, TAP1, H2AX, ACTN3, CFLAR, H2AC4, PRPH, SNAI2, H2AB1, ATP2B1, ALDH1B1, RGS3, CREB5, PLXNA2, H2BC18, AKR1C3, HLA-DRA,
GATC, LEPR, SEMA4A, DDO, MYL2, RENBP, IFNG, GNB1, CREB3L2, NANS, GNE, ALOX12B, BAIAP2, H2AB2, RUNX1T1, AKR1C2, FXYD2, IL1A, BID, UGT2B10, GLUL, HK1, PSTK, LIMK1, PLA2G12B,
PLA2G4E, PLA2G1B, GNB3, BCL2, MTOR, PPP3R2, CRTC2, PTGES3, PRKAG2, UGT2B4, XIAP, HLA-DRB5, PRKAR1A, PRKACB, SAT1, IRAK3, ALOX5, SLC1A2, L3HYPDH, NFKB1, KRAS, TNFRSF1A, PPP2R3B, CASP12, WASF3,
ACTG1, NTN1, UGT2B7, H4C8, CPT1C, H4C1, NGF, SREBF1, SAT2, CYP4F3, H2BW1, ACTB, PLXNA1, H2AC20, IGF1R, ACY1, KIR2DS3, GALE, RAB14, H3C15, GLUD1, MET, YES1, STAT5B, OTC,
EIF4EBP1, KCNJ1, ALDH2, SEMA4B, GNAI1, UGT1A6, PAK2, TNFRSF10B, PPARG, H2AB3, HBA2, PSME3, RYR2, TNNI3, EFNA1, PPP2R2A, CAMK2B, PRODH2, EPHB4, GAD1, SERPINB9, CACNA1C, SRC, UGT1A7, CD4,
ADORA2A, CD80, RAB8A, PTK2, GAMT, SERPINB1, PLXNB1, CKM, HDAC9, MAP2K3, ADCY6, CYP2E1, KIR2DL3, PTGS1, GNG5B, MAP2K6, NEFM, PTGIS, CSF2RB, ADRA1D, MYD88, AKR1C4, PLA2G12A, SOS1, CCNA1,
H4C9, H4C4, CACNG5, MAPK8, PRKCG, H2BC5, LEF1, HBB, CAB39, HLA-DRB3, ATP1B1, CREB3L3, NAGS, GNB4, CACNG6, NFYC, CYP2B6, CBR3, GFPT2, RFX5, HEXB, RELA, AGMAT, PRKAB1, H2AZ2,
RPS6KB1, LTA4H, PPP1R1A, CSNK2A3, UGT1A5, GLS2, RFXAP, ASS1, TPM1, GFUS, BAX, CAB39L, CALM3, GNAI3, KIR2DS4, ATF6B, PPP1CC, GNAS, PPARD, ATP1A2, NFKBIB, INS, PTPRF, GPX2, DSC2,
JUP, ALOX15B, RAB10, PFKFB2, SRM, GGT5, RAC2, FOS, CYP2C19, BAD, H4C13, CREB3L4, CKMT1A, AFDN, SEMA4G, MAPK10, TNFRSF10D, PIK3CD, GNB2, MTFMT, PRKCA, PMM1, HLA-DOB, PPP3CB, HK2,
CACNG3, ALOX12, EEF2K, STX1A, RAB2A, SSX2IP, PPP2R2C, ATP2A2, PLA2G6, HRAS, AKT1S1, PRKAB2, DCC, CNDP1, PML, TBXAS1, FASLG, STAT5A, RFXANK, KIR2DL5A, PDYN, GRIA2, GPX1, PIK3CA, CACNA1D,
NIT2, FADD, H2BC11, FGFR1, H3C14, IL1R2, ITGB2, UNC5D, PRKAR1B, GNG5, HNF4A
